Phenotype: virulence: absent
Species: Nakaseomyces glabratus CBS 138
Database: Candida Genome Database phenotype annotations
Description: The ability to cause disease in another organism.

Genes whose perturbation gives this phenotype (1):
- UBP10 (ubiquitin-specific protease UBP10): null, haploid, classical genetics PMID:41481127
